GO term: signaling receptor activator activity
Species: Schizosaccharomyces pombe
Database: Gene Ontology annotations
Description: The function of interacting (directly or indirectly) with receptors such that the proportion of receptors in the active form is increased.
Identifier: GO:0030546
Synonyms: signalling receptor activator activity
Parent terms: is a signaling receptor regulator activity; is a molecular function activator activity
Child terms with annotated genes: receptor ligand activity (4)
Aspect: molecular function
Evidence codes: IPI physical interaction

Genes annotated directly (1):
- cpc2 (40S ribosomal protein RACK1): enables, IPI with pck2 (occurs in plasma membrane; part of regulation of cytoskeleton organization) PMID:11263963

Further genes annotated to more specific terms (4):
- mfm2 (M-factor precursor Mfm2)
- map2 (P-factor pheromone Map2)
- mfm1 (M-factor precursor Mfm1)
- mfm3 (M-factor precursor Mfm3)
